# oxidoreductase activity, acting on a heme group of donors

Organism: Escherichia coli K-12
Source: Gene Ontology annotations
Aspect: molecular function
Evidence codes: IDA direct assay

Catalysis of an oxidation-reduction (redox) reaction in which a heme group acts as a hydrogen or electron donor and reduces a hydrogen or electron acceptor.

Genes annotated directly (1):
- msrP (protein-L-methionine sulfoxide reductase catalytic subunit MsrP): enables, IDA PMID:26641313

Further genes annotated to more specific terms (7):
- appB (cytochrome bd-II subunit 2)
- appC (cytochrome bd-II subunit 1)
- cyoA (cytochrome bo3 subunit 2)
- cyoB (cytochrome bo3 subunit 1)
- cyoC (cytochrome bo3 subunit 3)
- cyoD (cytochrome bo3 subunit 4)
- napA (periplasmic nitrate reductase subunit NapA)

Identifier: GO:0016675
Synonyms: oxidoreductase activity, acting on haem group of donors
Parent terms: is a oxidoreductase activity
Child terms with annotated genes: cytochrome-c oxidase activity (3); cytochrome bo3 ubiquinol oxidase activity (6); oxidoreductase activity, acting on a heme group of donors, nitrogenous group as acceptor (1)
